microRNA set: MLLT6
Species: Homo sapiens
Database: miEAA, NPInter mature

microRNAs (35):
hsa-miR-106a-3p hsa-miR-1179 hsa-miR-1185-5p hsa-miR-1225-3p hsa-miR-1260a hsa-miR-1260b hsa-miR-129-1-3p hsa-miR-129-2-3p hsa-miR-130a-3p hsa-miR-130b-3p hsa-miR-144-3p hsa-miR-185-3p hsa-miR-186-3p hsa-miR-23a-3p hsa-miR-23b-3p hsa-miR-23c hsa-miR-3145-3p hsa-miR-3174 hsa-miR-3184-3p hsa-miR-331-3p hsa-miR-33b-3p hsa-miR-374b-3p hsa-miR-423-5p hsa-miR-4292 hsa-miR-4306
hsa-miR-4310 hsa-miR-4644 hsa-miR-485-3p hsa-miR-496 hsa-miR-515-3p hsa-miR-519e-3p hsa-miR-548t-5p hsa-miR-576-3p hsa-miR-614 hsa-miR-877-3p
